Trichophyton tonsurans CBS 112818: curated Gene Ontology annotations
Source: UniProt-GOA
Evidence codes: ISS sequence or structural similarity

ABC-type azole transporter activity (molecular function, GO:0140394)
- MDR2 (ABC multidrug transporter MDR2): enables, ISS
